Phenotype: hypural
Species: Danio rerio
Database: ZFIN single-gene phenotypes, by affected structure or process
Description: Expanded and laterally flattened hemal arches and spines. They support the lepidotrichia of the caudal fin. The hypurals form ventral to the posterior tip of the dorsally-flexed notochord. In zebrafish condensation of the hypurals begins at approximately 6 dpf (4.1 mm NL, notochord length).
Identifier: ZFA:0000364
Synonyms: hyp; hypuralia; hypurals
Parent terms: is a specialized hemal arch and spine; part of caudal fin skeleton
Child terms with annotated genes: hypural 1 (2); hypural 2 (3); hypural 3 (1); hypural 4 (1); hypural 5 (1)
Aspect: zebrafish anatomy

Genes whose perturbation gives this phenotype (10):
- cyp26b1 (cytochrome P450 family 26 subfamily B member 1): (malformed) cyp26b1<t24295/t24295> ZDB-PUB-081022-34
- gdf5 (growth differentiation factor 5): (morphology) gdf5<uu3703/uu3703> (AB) ZDB-PUB-210710-11
- hoxb13a (homeobox B13a): (morphology) hoxb13a<udc4/udc4> ZDB-PUB-240120-4
- hoxc13a (homeobox C13a): (morphology) hoxc13a<udc5/udc5> ZDB-PUB-240120-4
- knz: (morphology) knz<tft78/+> (AB) ZDB-PUB-110119-23
- mafbb (v-maf avian musculoaponeurotic fibrosarcoma oncogene homolog Bb): (fused with hypural) mafbb<zf3556/zf3556> (AB) ZDB-PUB-210407-42; (decreased volume) mafbb<zf3556/zf3556> (AB) ZDB-PUB-210407-42
- msmo1 (methylsterol monooxygenase 1): (deformed) msmo1<nu81/+>; msmo1<nu7/+> ZDB-PUB-200521-6; (condensed) msmo1<nu7/nu7> ZDB-PUB-200521-6; (deformed) msmo1<nu7/nu7> ZDB-PUB-200521-6; 2 more
- plod2 (procollagen-lysine, 2-oxoglutarate 5-dioxygenase 2): (curved) plod2<sa1768/sa1768> ZDB-PUB-160820-2
- trpm7 (transient receptor potential cation channel, subfamily M, member 7): (composition) trpm7<j124e1/j124e1> ZDB-PUB-050413-15
- unm_tft72: (morphology) unm_tft72<tft72/tft72> (AB) ZDB-PUB-110119-23
